# B.ala

Organism: Caenorhabditis elegans
Source: Alliance of Genome Resources curated wild-type expression

post-embryonic cell of pedigree B.ala

Genes expressed here (1):
- lin-29 (C2H2-type domain-containing protein;Zinc finger transcription factor lin-29): (Nematoda Life Stage, immunohistochemistry) PMID:9986728

Identifier: WBbt:0007045
Parent terms: is a post-embryonic cell
